Gene set: GOBP_CORTICAL_MICROTUBULE_ORGANIZATION
Species: Mus musculus
Database: MSigDB 2026.2.Mm, GO biological process
Description: cortical microtubule organization
Exact source: GO:0043622

Members (9):
Dlg1, Ezr, Kank1, Kif21a, Pafah1b1, Ppfia1, Ppfibp1, Tln1, Trpv4
